Transcription factor: SMC3 (structural maintenance of chromosomes 3) (part 1 of 4)
Species: Homo sapiens
Database: TFLink, small- and large-scale evidence

Targets (16184):
SLC35E2B ARMH4 MEIOSIN DENND11 BAMBI GPR19 KIRREL3 ZNF321P CNPY4 USP11 OOSP3 KRT77 GLTPD2 VSIG10L LRATD1 SH3GLB2 SARAF SLC25A48 DYRK4 PGD CES2 ZNF354C GAK EGR2 RASAL3
GAS1 PDE4A HIP1R UMOD EDN3 VEZF1 RMI1 CALCA DST BAP1 TOR1A PRC1 PSMD7 TMTC4 HYI KIF26A DCTN2 BCL3 PYGM PRDM15 NDUFB1 POU2AF1 TMEM45B HNF4A PIGBOS1
METTL21A S100A2 LRRC71 GABBR1 PPCDC ARL1 CNNM3 VSTM2B KCNMB4 DEPDC1B GPNMB RNF227 PDIA3 PCBP3 RP1 CASD1 SIX4 NEFM ACAA2 RPH3A H2BC9 ZNF395 PSMB6 EFHD2 FN3KRP
RAP2A ANPEP PMF1 OVOL1 UHRF2 RFNG C1QL4 MAN2B1 TSEN15 KMT2D NELL1 LGALS4 CD302 CACNA1S CTRB2 LOX ARHGAP23 MARK3 GK MT1X OTUD6B MGAT4A LINC03040 MAP1LC3B PNPLA3
NOD1 DIABLO PLSCR4 MMAA SMARCA4 NKD1 TTF1 ZNF117 IRAK2 KCNF1 APOBEC3H TEKT2 POGLUT1 PSD SMCHD1 EDRF1 RNF43 FGF6 FCAMR TRAV18 PTK2 NBDY FLI1 CAPN8 SSB
TMEM237 SPCS3 ADAR UBE2U CAPN14 RNFT2 TIGD6 CD24 PCTP DNAJC25 UPF3B IGLV3-19 IFI44L WARS1 LDHC COPS6 ATG2B KLRC4 CLDN8 SNUPN PEX14 SMIM10L1 SOHLH2 PF4 FST
PLCB3 TRAV20 SPATA13 CDK5R1 PHC3 AP1G1 PLK4 B4GALT7 ZNF449 CYP4F8 STARD8 NEMP1 FTL USP2 ANXA3 ABCG8 TRIM3 USP53 SELENOK ZNF596 PDE8A CADPS LGALS2 SLC12A6 KIAA1328
SOX5 MTFP1 FKBP8 NDUFB3 CGREF1 ZNF772 SPG7 SURF6 CMTM5 TENT4A TSPAN13 CARHSP1 KIF17 SPATA4 CITED4 TARS2 LRRC14 IGKV6D-21 RAB9A GLP2R IKZF3 MTERF1 ZBTB24 UQCC2 SPSB2
HEXD ALPL CYREN FAM167A ASB1 MTPAP USE1 CARS1 TWF2 FBXL13 SKA3 GOLM1 NOC2L ZNF121 TMEM150C CACNA2D1 DOP1B DEFB123 RAD51B IGKV6D-41 ERCC8 UQCC3 HEXB GSTM4 ANAPC10
ZNF546 CROCC SUSD4 BPNT1 CCDC59 SLC22A23 ZNF79 IQCE SCNN1B AFAP1L2 ARL2-SNX15 ODR4 NASP ERCC1 BCL11B MFAP3 PLCG1 IL18 SNX22 MRPL50 FASTKD4 H1-10 TRAJ6 RPLP1 NXPH2
RHOT2 U2AF1L4 RAB11FIP4 CEP104 APBB1 CFLAR BTG2 SLC17A1 CKB PTPN4 PSMC6 MRPL55 NPTN ZCWPW1 SLC35F6 MBLAC2 NR2F2 ZNF521 ZNF146 APC2 COMMD7 CAPNS1 CALHM6 TXNDC5 MEFV
GRWD1 MLXIP EREG SAMD4A MRPL46 GPR4 PTPN9 STX1A RPL31 ZHX2 KANK3 AASS LAMA5 XYLT1 HOMEZ PFDN4 RPL10A OR2M4 MSMB DLL3 CLEC12A MICAL1 CEP44 SPAG7 FLNA
SHISA6 CDCA7 POGZ MT3 VAMP7 TDRD5 CCDC42 UBA6 AP4M1 TSHZ2 CXCR2 DUT SUSD5 TMEM106A DNAJC13 SETDB1 USP24 CDC26 STARD9 S100A8 TUBB3 LYPLA2 TCF20 CHMP4B NTAQ1
WASHC4 TSGA10 CD93 SCGB1C1 CCND3 FER ARFGEF3 LHX1 SP8 TOX PXDNL SYN1 GLUD2 HIBCH FAHD2A CCDC28A SLC34A1 CLDN23 SPRY2 MFHAS1 PRIMPOL ENPP1 CLUH TMEM92 CHMP4C
SHISA2 MED4 HNRNPC PCYOX1L ZNF92 PSMB4 UTRN EFR3A DNAAF1 GJA1 CNIH3 CRELD2 FYTTD1 WFDC12 PARD6A LTB SF3A3 CAMK2G COXFA4L2 PTPDC1 MTARC1 GRN RPS20 AMHR2 RPL3L
BMI1 UFSP2 MAPK1IP1L PTP4A3 MMP16 POMT2 LTAP1 GHR GPR39 CD34 CKM TPD52L3 MTF1 MRPS7 PWP1 TMEM238 GNL3 KCNV2 OR2W3 SPECC1L ERI3 NSMCE3 PAK1IP1 TIMM17B PCDH20
HOXC11 ALG5 CTSD MRPL34 RP1L1 GPR132 RLN3 EXOC3L2 IGFBP5 DDIT4 MARCHF1 ZNF689 TDRD1 TMEM252 SYCP2L KIAA1210 TBX10 RSRC2 TPM3 POMGNT2 SCGB1A1 KCTD4 ALDH3B1 SLC50A1 GBA2
CCR1 DPEP2 DAGLB JPH3 ZBTB7A ANKRD33 CCL3L1 ZBTB35 CHKB-CPT1B GTF2F2 SGCE PPL BAG5 ACTL6B HSPD1 GP6 C1orf159 CCDC51 SERINC4 IL12A IFT172 CDC42SE2 NECTIN1 TUT1 MYSM1
CNTNAP2 TRBV5-6 LCORL IRX5 ZNF875 APEX2 MRPL45 LGI4 TGS1 PAXBP1 TEX12 PRMT2 CUL3 EIF2A TRPC3 PROK1 RD3 GPR137C MGRN1 SPDEF HNRNPA1 EPB41L5 SFT2D3 LZTS2 TNFRSF18
ALX4 CCT2 XPOT MAZ PLB1 MACROD1 SRPRB FOXC2 OSCAR VMA12 RAD54L2 OR51D1 FANCE NLRC5 PYGL SCAND3 ARIH2OS C5orf46 MFAP5 IL40 CLBA1 CLEC19A DALRD3 ABLIM2 VRTN
SAXO1 TMEM163 AHSG SLC27A1 AARSD1 AGAP3 TUBB2A ALMS1 ZNF490 SMAD2 SLC38A6 UBE2G1 EIF5B CCDC174 STX11 LENG1 TBL1Y ANKIB1 TMEM38A ZNF25 SRPRA SHB SLC2A12 SUCLG2 CIMAP1C
NGFR ENPP3 LRRC36 GPSM1 TXNDC15 POP7 PNPLA2 FSD1L RAB1B SRD5A1 AIM2 RASL10A SNX6 WFIKKN1 HAPSTR1 TYMS FHIP1B PGC ARL4D SPATC1 MAGI1 COQ8B ADAM15 TAF1B ARF1
STIP1 PCDHA4 GPT2 GTF3A SLC48A1 GPR143 SRSF11 UIMC1 AGMAT YTHDC1 WDR54 PPP1R3D GPR3 LRRC8E RUFY3 FTSJ1 DPP3 DDT NAA10 MATR3 TSPAN5 ALAS1 POFUT1 IMPACT PRR14L
MBD2 FOXN3 EFCAB10 UNC93A AGFG2 LCN1 PNMA6F AK3 CCN6 SRM SYT9 URGCP-MRPS24 CABCOCO1 NNAT UQCRC1 NUB1 CRYGD COMMD6 NPIPB2 TYW1B TMT1A COPS7A RNF214 RPL14 C2CD2L
ZCCHC9 SCEL NHEJ1 LNX1 MPEG1 KCTD14 MUS81 CDKN2D SLC22A12 VXN TRAJ5 MAU2 EMC3 ZNF462 DNAAF10 EFCAB7 GALNT2 NIN MARCKS IL17F PARVG FUT4 CDK6 RPL9 SELENOF
ZNF552 TSHZ1 TMEM150A ID1 LGALS8 AURKB TMEM205 LSM4 COL9A3 CLK3 SLIRP-OT1 EME1 UPK2 TSPYL4 MSI2 APOA2 NPAT DCDC2B LUC7L2 RFC1 RPTOR PPP1R3C PRRT4 EBF4 NICOL1
ZNF221 SAMD15 C1orf52 CCNH ABHD14A MIMS1 GON7 KRTCAP2 EAF1 PKN1 AP3S2 WDCP AP5B1 KCNJ11 MMRN1 HSPH1 EN2 CYB561D1 GPR6 IL27 ADCY6 DBP MCAT FLRT2 MRPL36
ZNF43 BCKDHB JTB ARPC3 TBC1D12 SH3PXD2A FMO1 SNAI2 PDHX SETD5 HOXA4 SDF4 TMPRSS11F TACC3 LMNB2 LRRC42 ELOVL6 CRKL SOX7 ZNF568 EDIL3 COG4 STMN2 MSX2 NOSTRIN
CACNG4 ALDH6A1 MISP PSEN1 KRT40 USP48 KLRK1 GFPT1 ENTPD4 ZNF233 STKLD1 CSTA LGI2 DACH1 CHL1 EXOC6B KIF1B MORC4 ECD PROK2 BCL10 DOCK4 ACSM3 PCDHGC3 SLC29A3
GHRHR APLF SPACA5 KANK1 C2CD5 DRG2 GAL STAT3 RFX8 TULP3 TRAPPC12 ZNF318 MARCHF5 RC3H1 NBN LTBP3 TIAM1 RNF213 SHH GNG12 VDAC1 SERPINH1 VPS41 USP44 IL22RA1
NUDT2 TUBA1A TCF4 TRIM25 TRIM26 KLHL35 A4GNT TCEAL4 SCARA5 NTRK3 RAB25 VGLL4 C9orf57 PLAAT1 IFNL4 FREM3 LRRC1 SPTA1 IPO13 CEP57 FASTKD3 IFT57 OAS1 MSANTD2 ERI2
GEN1 MKX TAMALIN NFU1 HTATSF1 RXRA NCKAP1L RALGAPA2 USP16 KDM1B DISP3 PRPF38B FANCI TLL1 SLC6A12 PRICKLE1 PROSER1 SLC36A4 CLLU1 AK2 APBB2 ATP6V0D1 ABHD18 ARHGAP45 PDAP1
KCNE1 ACVR1C TRGV4 MAST2 ARFGEF1 GATM ZNF417 RPRD2 ZBTB3 SPACA1 OST4 SASH3 NUBP2 INHBB PICK1 CELA3B ART1 SEPTIN1 CUL4B WIF1 ITGAX CAPG ADAMTS12 HSPB3 GRAMD2A
SIKE1 COL12A1 TXNDC12 AIF1 YEATS4 TBKBP1 ARF3 RTP3 ERGIC3 HPRT1 COPRS LRIF1 YEATS2 UGDH SLC45A4 LEFTY1 MALSU1 METTL8 DCK DLG3 DNALI1 TEN1 PRKG2 LTF RPUSD2
CDA HAVCR1 KICS2 P2RX6 SYCE3 CBY1 FNDC5 DCUN1D1 RYK MAP4K2 PDXK CCN3 CAB39L MCIDAS FLAD1 BCAS2 PRELID3B NIBAN2 SNRPB SGTA GUCA1A HLCS AZU1 DNTTIP1 POLR3F
SCN10A ZNF665 REXO4 EWSR1 C9orf153 GRM2 OR56B4 C19orf38 GFI1B ACBD3 TFCP2 TFPI2 SLIT3 LOC114841037 PAF1 SEH1L VWA7 SCAF11 HIVEP3 ZNF681 CRIP2 MSC CBX2 PRXL2C SAE1
KGD4 JKAMP CYSRT1 FMNL3 DHRS2 ZNF438 GLT1D1 DIXDC1 KRT75 KRCC1 PHLDB2 DGCR6L SLFNL1 SLC26A7 NREP RASL11B KCNC3 TRIM6-TRIM34 KIF14 NAA38 NUMA1 BBS10 RNF139 HOXC8 SOX12
KIN TUBA4A RPL39L RENBP UFM1 LCN2 SNCA TMEM125 DPCD RNASE7 GARIN2 HOXD8 ARHGAP5 FBXL7 CDC42BPA CDK5RAP2 FHOD3 GPRASP3 LYSMD3 RPS10-NUDT3 CD300C PRMT7 RGMB OLIG2 PPM1E
HR ZBTB16 TRIM28 KCNK12 WHAMM KBTBD12 FUNDC2 LYRM2 ZNF347 IRAK3 TRIQK CSF2RB INSC PRPF3 ENOX2 BDNF HAAO ANKRD18B ATF4 SDC1 ZNF789 TDP2 NFKBID CNIH4 MRTFB
NT5C2 SNX7 SMCP RBM5 SELENOP SRP19 FXYD6 MGP ADRA2B TFR2 DOCK1 PKD2L2 MRPS18A SNX24 CHRM2 RIN1 BEST1 LMO2 USP45 RPAP2 CUL5 SRPK1 SVEP1 ZIM3 CNBD2
SLC44A1 ADCY10 DCAF16 CTU1 MEGF8 ADAM9 SLC7A14 SPIDR MTFMT CCDC6 HLA-DMA HLA-DOA PIK3CG DCLRE1A GBF1 INHA PDF ABCB1 RBM28 RAB6C NOL12 ERLIN1 ROS1 PCDH1 CAPN1
CD79A FAM218A NDUFV3 VMA21 SUV39H2 TJAP1 RDH14 PLAC8 TMEM230 ABCC4 SETMAR SCGB2B2 CDH3 CCDC152 NPHP4 CNIH1 PHTF1 CREBRF ATP13A5 CARS2 CCL17 SNAI3 PSG3 PPFIBP2 GDF15
RIN2 PPEF2 HMGCL FAM9C ST6GAL2 PDE6G DFFB LEO1 MAPK3 RIOK2 THEMIS2 INSYN2A MUC4 BCL2L1 MEF2B ACOT1 SLC12A1 PGA3 MAP3K4 DUSP14 RSL1D1 KRT8 COL8A1 ZNF625-ZNF20 TRAV41
CBLB MYD88 ANKRD12 GAB3 TGOLN2 CARD10 PM20D1 BMP4 PIEZO2 EML1 SART1 XPA GLI3 DCPS GABARAPL2 WDR97 PATL1 CHMP7 PDE6A SLCO5A1 DDX59 OR52H1 SERTAD3 AUH SYT14
PTPN21 PSMG1 MYORG PPP1R3E ZNF277 CAVIN3 SLAMF1 ZMIZ2 TNFRSF1A CDC37L1 PSD3 FHIP1A LYPD5 ASB9 TMEM217 PODXL2 SNRPG WARS2 CLHC1 GNG14 TOGARAM2 FASTKD5 LMAN1 CFAP20DC CD274
ATP2B4 TRIM59 GPR162 USP51 RBM39 PSMB3 SPATA3 SLC5A11 CNNM4 MTOR CASS4 RUBCN C5AR1 CHST15 DCP1B ATXN1L TYROBP NCKAP5L ADAMTS2 GALR3 WDR89 CLDN3 SF3B6 SRRD CHSY1
GLCCI1 HCK GRID2IP MED20 RBBP8NL CEP120 EIF2AK3 F8 FNDC11 SIRAL2 SIX5 PPME1 ZNF227 SIT1 POLH ZBTB46 ZNF774 LRG1 TUFM CTXN1 LYNX1 OARD1 ZSCAN18 CD68 ERCC2
AGMO BACH1 PI4K2A ATRNL1 RPH3AL TRBV5-1 PANK1 CD7 AHI1 CROCC2 DPM2 LRRTM3 PI4KB SP2 B4GALNT1 INPP4A TMEM132B MKKS RNF13 CCNB1 ATP9A ENPP2 PPP1R17 POLE3 HEXA
PGBD2 SNRNP27 VWA2 DNAJA2 SLC7A1 DIPK1C TST AHSA1 CLK1 KIF5A PZP PTEN AMN CARF CAGE1 HNRNPH3 PEDS1 GIPC1 CMC4 CHKA RAB5IF TMEM259 CMIP OLFM3 FMOD
DNAJB11 AVPR1A SAV1 NCF4 GLI2 SLFN11 PSMG2 SENP3 ZSWIM2 INSL3 DLX6 CCL27 CEBPZ HECTD1 HORMAD1 ACTN3 ENDOD1 LEPROT TRIM36 VPS54 OLFML2B CIROZ FBXO7 INPPL1 DMC1
TCP11L1 STRIP1 MEIOB RNF38 TLR9 PLCH2 TMPRSS5 SLC25A18 AQR CCDC24 ZMYM4 NBPF14 NCSTN TFE3 AKAP6 ME1 GPHRB LTK CCDC28A-AS1 SLC67A1-AS ADSS1 SIPA1L1 MAP3K3 SYK ZNF81
AGO1 VPS13C RCOR1 MYLK CARD11 ZNF451 TMEM243 PLCXD2 DCAF6 FANCB PJVK FXYD2 MTCL1 ZP1 RHCE SEC14L1 EHBP1 PCDHB4 STK4 CMSS1 MRM2 MSRB1 VSTM2A FANCG IGKC
LINC02693 RBM11 TEF TTC39B SLC37A2 RAB34 XRN1 TYW5 ANKRD18A CFH PLEKHG3 SHISA8 UBL3 CNR1 IGHV1-24 SKA1 MYEOV TRIM35 TRBV6-7 IFNA1 ITGAE VPS36 HMGCLL1 ZFP2 GTPBP2
COL28A1 CCNT2 HYLS1 SLC67A2 NPDC1 IAH1 WDR76 HSD17B2 DGKK RNF157 LATS2 MRPL30 FCGRT AOC1 SNRNP40 GFY CSTPP1 TLX3 FMC1 ADAM17 GPA33 CNEP1R1 RAB24 XRRA1 SLC28A1
RPL13 GDF10 SLMAP GABRB3 LRP4 PARP8 MYG1 BCCIP PLCB1 MSL2 GLE1 APRT IRX2 MPP1 ACER2 POU3F2 LRRK2 FBXO33 ALG6 KARS1 GCGR RXFP4 STOML1 SUGCT SHANK1
ACAP2 ZCCHC7 SPRYD4 CREM TOLLIP ELN SHISAL2B SOX1 ASDURF FLT3 ARHGEF1 GLI4 SNRNP200 CLEC12B PARP14 EEF2KMT CCNA2 DLG2 RWDD2A SH3TC1 AUNIP GPX7 CHAC2 BPHL MPI
COL6A1 CUL1 LRRC45 ONECUT2 MT-ND1 REM2 FUBP1 CD48 STIM1 PLP2 LRRN2 TUSC2 TACR1 CDPF1 MAFA CHEK1 COX20 IFFO2 MYL11 MRPL21 ERP29 SHOX2 SLC61A1 TIGIT IQCK
CCNY UVSSA LRRC53 MOB3C RPS7 EXD2 BBLN DYNLT5 TNS4 RBM3 AHSA2P ZDHHC23 FGF10 VPS52 ATG101 HMGCS2 FOXO4 CEMP1 SPRR1B MED30 ZMYND8 SAMD5 PCDHB15 RASSF10 SH2D3A
HSD17B1 SORCS3 TBC1D23 VPS37B FOXL1 TMEM33 QRFPR RFX4 SYNE2 ARPC4 GALNTL6 GNAQ LY6K SCD5 ZHX1-C8orf76 COCH ST6GAL1 PEAR1 PPP2R2C FAM53A CTNNAL1 PHETA1 EFNA4 DNAH9 FBXO10
IREB2 AMT STOX2 PREP MAOA AMOTL1 SF1 WDR75 LSP1 ASB16 NID2 KCTD19 SLC35D1 FAM20B SMARCA2 NR2C2AP EXO5 ARHGAP24 GNPAT RAB11FIP3 THSD1 LMBR1L HMGB1 SLC16A7 MS4A3
TPPP3 DUOXA2 RBM4B DEFA5 DPEP2NB INPP1 STARD5 GEMIN6 GPR61 TMBIM6 SFXN4 EP400P1 ANAPC7 POLD3 SPEG NSMCE1 RPL18 NAA25 SLC35A5 NPY2R TEX54 GUCA2B CES1 PCLO SSTR5
UBE2Q1 TCF7L1 POLR2G IRF2BPL FBXL6 B3GALT6 PAQR6 PKNOX2 MEI1 GHDC KCTD2 TBC1D14 LAPTM5 NR1H2 CELF1 ZNHIT6 SP4 FOXJ3 TRIR TARS1 ANTXR1 DAAM1 SMPX PPEF1 PSME1
GABARAPL1 SELENOM MMS19 LAMC2 SRXN1 ZNF775 CCDC13 DENND4C FBN3 RAG1 CIT SERINC2 ABHD12 MPRIP AMOT KLHL3 RBBP9 CRYBG2 ESPNL BRD3 C19orf73 TLR6 PLK1 WTIP ATOX1
PCED1B ARHGAP9 DUSP6 CD247 SOX8 C9orf152 P2RY2 NCEH1 TRIM9 RTL9 GPR65 C19orf84 ZMIZ1 RALGPS1 TMIGD3 MTCL2 SPECC1 RND2 PEX19 PHEX MLLT6 DDX41 CMTM6 ABHD16B TMA16
POLB FIBCD1 CCNF STT3A HENMT1 ADGRF4 OR10H1 PDCD1 IL12RB1 LUZP1 ARMC10 LRRN4 GALE BPIFB4 OXR1 HYKK KRTAP12-3 LIMCH1 UPP2 CCDC140 MOV10 C8orf88 ATP4A REC8 FLRT3
GNB1 PQBP1 ATP5MG FGF18 LIPC PSTPIP1 DHX38 USP33 SCAMP2 CARD6 PAG1 PCDHGA10 YIPF3 HAGH KYNU MUC15 GALM PIK3R4 HBEGF RNF4 BDKRB2 ALG1L2 NOS1AP PIGN FCSK
FAM174C GAS2L2 MDS2 CPSF1 PPP2CA CBLN2 AIG1 NAA11 TBC1D10C DEDD2 PSG4 THOC5 PALMD ANKZF1 PTPRN2 IL16 SEL1L GDF6 LIN54 RPS27 TACC1 HCAR3 SOCS7 MBD3 CAND2
LZTS1 NOMO1 SNU13 SNX9 SAFB2 HIVEP1 SLC9C2 VDAC2 SPOPL PGLYRP4 TRAJ61 CLDN18 SLC60A2 RPL18A ELK3 GFRA3 CHP2 MAF VWA1 WDHD1 SURF1 HELQ KCNH1 HOMER2 EXOC3
RBL2 VNN1 ALDH9A1 ZNF345 DNAJB14 DNTT PRDX2 MOSPD3 ZBTB9 PCCA ZDHHC9 HOXA10 BAP18 ERGIC1 CACTIN CNOT9 BLMH PLEKHB2 GCC1 SOS2 MCMDC2 YRDC ARFGAP3 EEPD1 TRIO
BAHD1 ZNF416 GIMAP4 PHYH POLR1G COA5 MPG VPS29 LRRC4 SLC7A10 MAGEL2 DNAI7 SPI1 SLAMF8 DIO3 VTI1B OR8B4 CBFA2T3 PHKG1 TMEM63B LOC730098 COG5 RABGGTA EPHA10 ANKFN1
CCDC77 PMPCA NOTCH4 PRIM1 FAM20A PPP1R7 RNPC3 BLOC1S3 IGSF9B SART3 CYP3A43 PRNP GTF2A1L H2AC12 ZFHX3 PNMT RAVER2 PCDHB14 RAPGEFL1 AASDH SPRR3 CLPX ZNF404 SEC61A2 TMEFF2
PAQR9 NGDN PHF13 B4GAT1 SRGAP1 RNF152 UBE3A KDM7A IFIH1 FCHSD2 RHOQ MINDY1 TMCO2 P3R3URF DCAF7 SH3BGRL3 TMEM240 ATAD2B TM9SF4 CENPA RFX1 RAB8B CWC25 PAM16 SLC24A2
CHAD SLC38A3 INO80B-WBP1 DSC3 IGBP1 FNBP4 MT-ATP6 NUCB1 PTGER4 SHISA5 KIF15 EGLN2 UBA5 C18orf32 ZNF442 CITED1 CEBPA ADAMTS7 GOSR1 MEGF9 SCRN3 SANBR TRAV39 COL19A1 GOLGA6A
TTBK2 COX6B2 MCRIP1 RFLNA F2R PABPN1 DENND6B ARSJ ARFGEF2 CIART ADGRG2 KCTD18 INPP5E ARMC3 GARIN1B CEP72 HPS3 PIGC SLC22A17 CSH2 LRIT1 PPP2R1B DBI ZBP1 SLC43A2
PEAK3 KPNA6 VAV3 NUDT22 PHRF1 ESPN PCDHGA3 UBE2K AXIN2 CHRM4 CADM1 CNN1 DESI1 JUP KRT17 NKX2-1 ABHD5 GBX2 SERPINA7 JRK LRGUK WNK4 CCDC86 GCNT1 POP1
STARD6 MED18 THADA SCGB3A1 LCE3A CDC5L ATP8A1 CCDC85B INTU IGSF23 PTH2R SELENOH SLC66A3 STAT4 TRAV30 LRP6 TOPORS RFT1 DENND5A MIX23 SPSB1 RSPH6A KBTBD3 RPL10 FCF1
EIF2AK2 CMTM3 ARHGEF9 DHFR ITGA11 BMF RPAIN IDH3G RGPD2 ATP11B EIF5A2 TENT2 PYGO2 C1orf87 FNIP1 CDHR1 MYCBP2 ARPIN-AP3S2 APMAP MNMIP1 FBXO43 CEP68 PRKCI CYP2R1 RAET1E
WFDC6 GTPBP1 CDK9 NPAS2 ATP5PB ZNF776 COA1 ADAM10 TIMM23 BORCS7-ASMT ATAD3B IFT56 TMUB1 BBS7 DYNLT3 IGSF6 DMRT2 SLC15A4 AGRN NT5DC3 MFF CYP2E1 OSBP POLR1H RNF2
OSBPL2 EPPIN SKI TEK HACL2 TIMM8B BDH2 KLF14 CDCA5 UBE2L3 DHX29 NLGN4Y VDAC3 GANAB PPA2 GOLGA5 BRD7 INAFM2 AKAP7 FAM156A GPR26 NSFL1C ZNF778 RASAL2 ATP2A2
SNX17 GNL1 GPBP1L1 NHS QPRT EBP VIP ZNF581 AAMDC TACR2 DNAJC15 PATL2 UST USP12 PIGT SLC30A3 C11orf68 DHRS7C PPM1A ZNF138 RBFOX1 DAGLA KCNK1 CD109 PITX3
RPUSD1 JPH1 ETNK1 NRTN HPS4 WDR5 ACTG2 COL14A1 CIB2 TM4SF18 PLCD3 WNT10A SAPCD2 RPL19 NALCN SLC38A7 NUP155 QDPR GPC4 LSM1 RUVBL2 SLC16A1 CDK20 UBE2V1 RNASE4
GPR135 TIPE2 CCDC3 EGFL7 MRPL48 CCL20 CMTM1 RPRML PPP4R2 RPN1 OPTN MICOS13 SLIT1 CDKN2C C8orf58 WDR37 MEN1 PAQR7 ZMYM3 CENPL TMEM192 DUSP28 LONRF3 KCNB2 BIRC7
C1orf141 ZNF780A ZFP62 RAB33B SGK3 QRFP GOLPH3L NDUFB6 ZNF446 AP4B1 CREG2 SH2B2 ELAVL2 NODAL ANKRD54 LCN12 RAB13 SPARC RBM15 C1QTNF8 TCN2 EFCAB12 KLHL21 TEX51 TCIM
SORCS1 INCA1 USH2A LRP2BP RNF10 ABCB10 WFDC8 DDX28 ITGB3BP PTGIR TMEM107 SPHKAP PACS2 LSMEM2 LDAH PFKFB1 ABCA3 CLIP3 PCP4 TRIM39 CD226 NDUFAB1 SEMG1 IER3 STX1B
SHANK3 PAH RANBP3L CCNL1 PDS5B PSMG3 MDP1 PCDHA3 PDE4DIP PDS5A SMPDL3B CPSF3 SFT2D2 BUD31 MDM4 WASHC2A VSIG1 SYS1 PLAAT2 MSH2 DPEP3 ERLEC1 USP36 SLC10A4 PDCL3
HOXB5 SGMS2 SHC2 SGSM3 NDUFB5 WSB1 PPIA DNAAF9 EID2 MROH8 SCN3B THBS1 ZNF540 MIB1 POLI GNG13 SLC30A6 STPG1 SQSTM1 LUC7L NHSL1 NELFB F2RL1 MFGE8 LRRC23
WNT4 CAMK1 MORN2 CPE RB1 NOS1 RNASEL AQP1 DCHS1 GSK3B ISM2 KIAA0753 FBXO39 ZNF493 AQP6 AK6 CTNNA1 SLC6A2 LRRC31 HSPA1L PCDHGA2 ADPRS RALGDS RGS12 PAK2
KIF2A C1R LILRA4 GDF9 PDZD9 ZNF229 BBS4 ZNF619 NPTXR NOCT APOC2 SUMF2 DNAJB9 HEPH MSANTD4 MDN1 SCO2 FRMPD2 ZFP37 FZD10 HYOU1 CANT1 TTK GUF1 SLC18A2
CLYBL PCOLCE2 B4GALNT3 PLEKHG4 CLEC16A LOC112694756 UCP1 PABIR3 NAALADL2 ANKS3 MRPS15 CCN2 PLEKHO1 USP30 MRPL9 MCTP2 NADSYN1 TRAV4 ZNF706 MTNR1B NRM LIPT2 MRM3 RHBDF2 EMC1
CPVL MT-CO1 ABCE1 TMEM50A MED6 NAB1 LIG3 TNFSF14 ERICH6B SLTM MN1 MUCL1 MPDU1 ACTR10 ALDH1L2 USP39 FAM185A FKBP4 SLC2A11 DIPK1A PSMD9 TCAF1 FN3K PFDN2 PIMREG
SDC3 SGF29 CSPP1 FBXW9 TTC7B ANKRA2 CD46 HSF2 TMBIM4 CDH16 CYTH3 CYB5R2 KRTAP5-9 CATSPERT MAP1LC3B2 KLRG2 GMCL1 SLC35G1 ACCS CFAP57 POLDIP2 CNDP1 TNIK POC1B-GALNT4 YIPF5
MYO15B KIAA0930 FAM168A ITGA1 TMEM191B FGD4 UQCRH SEMA4F CGB1 DSEL CNKSR2 PPP4R1 PRKD2 DAB2IP NDFIP2 FEZ1 PTAR1 PTPA MTSS2 ATG4B ACVR2B TXNDC2 ITK ANAPC16 OPRL1
EPN2 CDC25A PPP2R3A IARS1 ACSS1 RNF34 DNM1L GLB1 RIOK3 DGKA CTU2 TMEM59L ZNRD2 EPGN RNF166 ACER1 LIPN NAMPT ZFYVE1 FGF2 ZNF292 CNPY3 SLC28A2 ZNF526 NAB2
LYPLA1 TMEM175 RELL2 EIF4G3 DNAJA1 VCF1 IL6 OPCML CD300A POLK OPALIN HMGN2 EPAS1 PTS E2F5 CATSPER1 ZNF148 ANKRD36C ADSS2 KCTD11 ARID4A PADI2 MCEE TMEM69 RAD18
ATP5MC2 HPCAL1 CRIM1 IMPDH1 MLLT10 PRRC2B SPTLC3 MGA COL4A5 HACD1 ZNF28 LY96 IL17B ZNF470 SIN3A EMC10 FGR PLXNB1 PADI6 ZNF616 CILP GGNBP2 PROKR2 TMPRSS12 FERMT2
CD151 B3GALT4 COPS8 DDRGK1 NADK DUSP5 DNAJC4 USP29 KCNN1 ZNF410 RHOF C5orf63 SLC1A2 ADAM32 NR5A2 MRPL57 SLC10A2 AKR1D1 CLDN24 KCTD1 ELAVL4 COX19 DIAPH3 MTMR3 NELFCD
TSKU C17orf113 ERMN DBNDD2 FIGN L2HGDH MANSC4 TRAV27 CCNK CST11 RTL8C PHACTR2 SIRT6 C11orf52 CASK CLSTN2 NIPAL4 THEM5 PACRGL USP34 ITGB8 UQCC1 TENT5C GALNT4 HESX1
GRINA NSUN4 MEIOC BDP1 HSD11B1 PRSS42P FAM24B ETNK2 GUCY1A2 PPP1R1B ARSD BNIP3L ART4 MALL FNTA C5AR2 RELT RAB30 ZNF770 MTMR7 A2ML1 ZC3H10 NUDT3 YPEL4 MAP3K21
ADGRL2 THSD8 GPR15LG GNPDA2 PCDH8 ICAM3 MIP BTG4 TIMM13 P2RY6 CYTH2 WDR26 CXCR3 NKRF BRIP1 PRPF18 MPV17L CPEB2 MTRF1 PITPNM3 COX10 ZFHX2 MST1 MARCHF9 ANO5
TMEM79 TRIB2 ATP6V1H WNT5A SMARCD2 SCAMP1 CDK14 MCM10 TSPAN8 C12orf57 ADI1 CPSF2 ZNF558 NOL7 SPOCK3 AP4S1 TMEM41B SLC2A9 B3GAT2 LBX2 ST18 CPSF6 NPRL2 ZNF445 TMEM54
STC2 NUSAP1 RFFL ZNF419 PCNX4 TMEM123 ADAM22 VAX1 ADAMTS10 STAT5A RIPPLY3 ZNF385C PRAF2 LYPLAL1 RBP7 RANBP1 TRIP11 DOCK2 MAP6 RING1 TFF3 IBTK BRD3OS DDX20 BBC3
NPPA NIPAL1 TRAJ35 HAUS4 SPIN2B PAX5 KPNB1 CRIPT PAQR8 TNFRSF14 RSPO4 BSN CDCA2 PNPO ARFRP1 TRAJ7 NAP1L1 CHST11 SCML4 CNPPD1 SLC7A11 OLIG1 GSPT2 TMEM14B UBAP2
CFAP92 PNMA8A RAC2 ZDHHC4 BCL9L ACLY RMDN2 RAB39B TRIL SLC35D3 CDH10 NSMCE4A USP5 BBS12 NPL DIS3L FNDC1 MMAB FAIM2 CPQ SRGAP2C RAD51C BATF DGKQ USF1
KAT14 TPST2 ZNF579 XXYLT1 MCF2L PGLYRP1 NTN1 ZZEF1 DAP GUSB GINM1 FEN1 CCT6B MAMLD1 CLIC1 MID1IP1 NVL RBAK LAMP1 ENPP4 PIGP DAOA CDK5 COLGALT2 FZD1
LRRC58 IL1R1 EMP3 KLHDC9 ATP8B2 BCKDK NMUR1 HOXD11 CASP8 PUM3 KANSL1L EXOSC3 DIPK2B F13A1 LGALS7 TNFAIP2 SH3BP5L KDELR1 FSAF1 EIF3B ZNF696 TUBGCP3 TERB1 SLC7A13 TSSK1B
GGA3 MOCS3 CCDC74B ADD2 ACP3 CRNN GCNT7 CORO6 THRSP KYAT3 APOBEC1 C8orf44 DNPEP KSR2 FGF13 NCOR1 USP32 TXNIP PLAC1 CCT7 LRP1B MTF2 BRINP3 KCNA2 PNMA1
ENSA RNF145 OSGIN2 ERBB4 MAD2L1 OVCH1 PPP2R5C ARID4B SLC25A14 BEAN1 ZNF76 PINK1 FUCA2 UXT RASGEF1C ITGB2 ESR2 CRB1 GABPA TRGJP GRIN3A TRAJ42 GALNT1 IL22RA2 PTGDR2
ANKRD37 HIKESHI ZBED4 RAB32 TMEM87B ARHGEF38 KLF16 SRP68 PCDHGA8 CENATAC DUS4L ZNF324B RBM44 KIAA1191 CNTNAP1 HACL1 QSER1 TWIST2 SPHK1 KLHL36 ELOVL2 KRT19 ZKSCAN5 PELO PRKAR1A
TASOR2 SLC60A1 LIMS1 TFRC CCDC8 LHFPL6 BTNL8 RBM26 CENPP SCYL1 PIGQ PPM1H JSRP1 FAM221A E2F3 KRTCAP3 CHPT1 ENC1 SETX SLC25A15 GALR2 RFC5 GOLM2 RICTOR DNAJC5G
NRXN2 ANO6 ACOT13 DCDC2 CCDC175 NAXD TMEM182 NRIP3 RAE1 OR6J1 CEPT1 OLFML2A FBXO3 RASSF8 ZNF536 RAB40C MEGF6 LMX1B RNF17 ZNF282 MARVELD3 KMT2A LCK EFNB2 GSC2
CNTN6 TCF24 FAM174B ZNF444 KIF23 ZNF287 FRMD3 PRKCB SIM2 ALKBH4 OGFOD3 TXNDC9 TMEM131 PBK CHST8 EFCAB11 RAB20 KBTBD7 CCDC167 SIAH1 SLC35F3 CRLF2 SLC25A5 HOXC10 PPP1R1A
TSR1 ZRANB2 PLPPR5 SNAP25 SERP2 SLC35E1 SSR1 SUCLA2 DNAJA4 KCNK10 IGLV3-12 STXBP5L CDH18 CCDC126 TIGD5 SEL1L2 NDUFS3 MMP14 TRAV26-1 ANXA8L1 APAF1 FRG1 DHX30 RAC3 SYNGR1
THOC3 COXFA4 MTCP1 PRDM5 BHLHE41 HNRNPDL PMAIP1 FKBP15 TRIB1 CAPZA2 ZNF624 GET1 GCN1 ANAPC1 KDM5D NT5DC2 DCUN1D4 TOX4 ARID5A PCDHGB1 CRYBG3 SAYSD1 PHF21A SKIC8 MAP6D1
SF3A1 HOXD9 TBC1D31 VCAN NCAPH2 AKR7A2 TTLL1 FAM170B WWC2 NRBP2 GSTO2 MXI1 F2RL3 HRK MRPL19 TANC1 FAM120A2P IGLV2-8 CT83 GJC1 TSEN54 EIF1B SERINC5 AKAP9 WDR33
NRDC NSG1 ATOH8 BEND3 RPS6KC1 TRAF5 EIF2B4 SAR1A LIM2 SUMF1 MALRD1 SAMD7 RNASEK-C17orf49 FBXO28 S1PR3 URB1 PCED1A MPC2 H2AC11 PCDHA12 ATP1A3 GOLGA8A CCDC30 MDFI TTC9C
IWS1 PIP4K2A OR2AE1 TRAV3 RSBN1L RALA EVX2 MORF4L1 PAQR3 UTP14A IRX1 ZMYM6 ARL8B ANP32E INCENP PHF10 MRGPRX4 TPRN SERTM1 TSC22D3 MYH9 FTH1 SPR DPP6 EDN2
TCL1A DAZL SLC5A5 HDIP1 SIGLEC12 CDCA3 MRPS12 XRN2 ZNF224 SCAMP3 ZNF562 PTPRH MICB DRC7 GMPPA CD14 WDR19 RPP25 KRTAP1-1 MLIP RASD2 ZNF839 ATP5MJ IPO4 LSMEM1
TEFM LETM2 ZBTB20 TSPAN9 XPO5 ACY1 AGBL3 ARAP3 WDR73 ADRA1A ARID3C TRAV8-3 GPR88 DDX6 ACSBG1 TBX1 STYX ZKSCAN2 COMMD4 D2HGDH NAF1 ZNG1B ISG15 PKHD1L1 DSTYK
ARHGAP19 TRBV2 SAMSN1 KMT2B POLE4 RPL22 CILK1 ZNF33B DYNLRB1 JADE2 CARNMT1 PTMS COG3 LHB KIF16B TMEM128 EOLA1 CDH15 ZNF268 MRPL43 DRAXIN ACTB ARF4 MIEN1 TET2
PERCC1 SH3RF2 MTMR10 PCLAF SYDE1 WDTC1 B3GNT7 PPY ZNF768 DDB2 LRRN1 ZNF101 PLA2G2E SERF2 KCNS3 MEA1 RSPRY1 CDKN1A ZCCHC24 SRPK2 FABP3 MIA3 RABGGTB NAGK SDAD1
CD200R1L ITFG1 SPRYD7 PPP3CB MTERF4 C10orf90 GALNS KCNN2 PIWIL1 C3AR1 PIM3 PIK3R2 INAFM1 ATP1A2 TFF1 WAS CIBAR1 PRDM4 EMP1 NUP54 RGS19 ADAT1 PYCARD BAALC TMEM272
PANX2 CCDC122 CASTOR2 EFCAB5 VAMP4 RTN1 PRKAG3 COL7A1 FAHD2B FLNB DSC2 KLB ADORA3 PRKN DES HSPA14 TRGJP1 TRPC4 ADAMTSL4 SLITRK1 UBE2J1 AIPL1 CTDNEP1 SV2A DUSP2
TDRKH PPDPF NPAS3 FBXL8 MNAT1 REPS2 DCAF11 LHFPL2 CCDC71L PVRIG RASGEF1A CITED2 RAB7A LGALS12 AKIRIN2 PRR3 NPTX1 DPYSL2 TNFSF15 TPI1 AGAP2 SIDT2 ZFAT CYTIP RIMS3
DCTN1 ZMYM1 ZNF550 RFX6 ZKSCAN1 GLS2 RNF122 FBXO47 MIS18BP1 TARBP1 PCDHB7 COLEC11 ARHGEF3 ULK1 OSTF1 CHORDC1 PAN3 USF2 HERPUD2 CDNF TGFBR3 SLC16A5 DOP1A CNTNAP3B BCL7B
NT5M GIMAP7 ZNF532 TRMT2B MAN2A1 MDH2 REEP1 CAPRIN1 TANGO6 MRPL1 DGCR8 ZNF781 TBC1D2 ZNF557 ICAM5 CAMK4 TECPR2 TBC1D15 MFN1 TRIM27 MAP2K6 ASB2 CPEB4 PI16 OAZ2
ADGRV1 SCARF2 WRAP73 NUAK1 ABCB8 ARHGAP11B CDC45 CIAO1 RANGRF TM2D2 DGLUCY SLC7A8 ZBTB32 PDCL2 GRM3 NPHP1 CSTF3 DNAH2 EEF1AKMT2 PCNP ZNF721 BACE2 WNT1 JDP2 PCIF1
EIF4A3 HSD17B6 ASH2L MAN2A2 PTMA ZSWIM6 POLQ APBB1IP XRCC3 GAR1 ZNF350 HRH2 MAIP1 ZC3H14 PRKAG1 RSPH3 SCGB2A2 SLC1A1 TRO YPEL2 SOSTDC1 HECTD4 ASB12 LEKR1 DYRK1A
SERPINA11 TRIT1 ERG DNAJB13 AZI2 ESR1 LINC02694 HOXD12 DEPP1 CNBP S1PR5 TOP6BL CUEDC1 TRIM24 TRIM21 NFIB PLXNA3 OSBPL11 OCC1 LRRC55 PLPPR1 NUDT17 CCM2 CYGB NPR1
SPTBN4 ATP8B4 MLH3 TMEM120A SMPD3 N4BP3 NFATC2IP JAG1 UCKL1 BSX GDPD3 ZNF625 TMEM17 PAXX POT1 CCDC40 RIGI CD74 LLGL1 METTL26 ZNF98 TBC1D22B IFT27 SEC61G TSPAN2
PCSK7 LCE1E SCGB2A1 DOCK6 PMM2 DUSP22 ZNF430 ECE2 MCTP1 PER2 ASNSD1 GHITM SS18L2 SYT8 TRAPPC2L IFI6 FKBP9 CASP10 MKRN3 R3HDM4 KCTD8 CNTN3 TSEN34 ELP6 RRP36
FGF8 JUNB HLA-DPA1 CD248 CPED1 KDF1 TRAV36DV7 AOAH CYP27C1 ASTN2 POLR2A PPP1R11 FAM53B THNSL1 TNFSF8 CENPC UTP18 EMD DNAJB5 KRTAP1-5 DCLK1 UBA2 MASTL AFAP1 RRAGC
ST8SIA1 S100PBP PROB1 RORB ARNT2 TP53BP2 TMPPE RTL8A HES3 ATG7 CAND1 GDNF STEAP3 FGFR1OP2 PRSS50 KLHL24 TSPYL2 NCBP2AS2 LRAT G0S2 FBXL16 SERTAD1 FAM13C RNASE10 WDFY2
ASGR1 ZDHHC24 MAP3K15 TCP11L2 TEKT3 ZNF8 ERG28 CFAP96 ZNF763 ZNF100 NOXO1 ITPRIP TIGD1 PGAP4 BRI3 TNRC18 ERICH3 MANSC1 ALKBH5 HAUS7 SLC44A4 PGRMC2 MYH2 TRMT1L GEMIN4
MEX3B TPH1 HLF PCDHB6 CCNQ SKAP2 ADPRHL1 LDLR OVCA2 ADAMTS4 ANKS4B STMN4 AHNAK SACK1A ARL4A S100B TBX5 PAAT CCNO S100A4 ZBTB34 TCEAL3 RNF123 CATSPERQ KRTAP9-6
PEG10 SOX15 TSTD2 CEACAM5 IKZF2 ERCC5 RSL24D1 ANKRD20A4P TGFB1 USP43 FBN1 MCOLN3 PSME4 WDR91 PRKRIP1 ISOC2 CCL7 KCTD7 MRPS21 EIF4B TTC27 NANS PPM1B AMMECR1 SEMA6D
ADAMTS19 PPP1R9B C3orf52 H2AC1 FBXO34 ADAMTSL3 IGFLR1 ZNF610 CLASRP PHAX TENT5A H1-4 CSF2RA RMI2 ITPK1 SLC25A31 ELAPOR2 MTSS1 RAPGEF2 TNFRSF6B TTC16 GPRIN3 AK5 CTNNBIP1 TIGD7
FAM86C1P PRICKLE2 CHRM3 TAPBPL MINK1 MCAM BSG APOO FAM8A1 NPEPL1 DTD1 OGFR SLC7A2 MAN1B1 UTP20 BTBD10 SLC25A28 DNASE1 EIF4EBP2 PKDREJ ADGRB2 ANKRD55 LRP3 SRGAP2B GPR139
MAD2L2 MAPK8 CRYM POLR1F TTC31 FAM107B ZNF648 SCN1B ZSCAN32 TRIM56 CWF19L1 STAMBPL1 PPP1R15A SENP3-EIF4A1 ZNF605 SHLD3 ASF1A EXOSC1 VMAC PITHD1 TMEM87A WLS PRPF40B UBR4 ZNF75A
ABCF1 MFN2 HEATR3 UBE4B TRAPPC4 CREB5 NOC4L MYZAP USO1 EPOR PPP1R35 BCAN OPA3 RPA2 PNPLA6 DUSP21 ZNF341 BCL7C WDR86 NUDT16 HAUS3 CRISP2 MRC2 CEP192 BBS1
RNF167 RHBDL3 ZNF572 EYA2 PEPD SLC16A9 TMEM169 ZNF497 PTGFR UGT2B7 IL18RAP DAG1 RRM1 COPA CLEC4M IFT54 MTIF2 NCAM1 SRP9 B4GALT6 ARHGEF10L ABRAXAS2 NHLRC2 CETN1 PROM2
PPP2R5D TOPBP1 CDK7 TCF7L2 PEX5L TBL3 TCAF2 CFAP418 CISD3 NDUFC2-KCTD14 SMPDL3A UQCRB XAGE2 MTTP RTEL1-TNFRSF6B MAP4K5 PRELID2 SPINK13 SAMTOR AMPH ACTG1 GRAMD1C LRP12 KDM3A ARHGEF33
SNAPIN M1AP SPRED1 CRACD MRFAP1L1 CYP2U1 GORASP1 SULT6B1 B4GALT4 PACSIN2 BAZ1B ESRP2 POLR3H TSPAN31 CCDC81 DPYSL4 PLA2R1 PXMP2 STARD4 FEM1B SLC12A4 RPS27A HSPA6 RGS9 BET1
RBP1 PABIR2 PSMC1 USP14 MAGEB2 SPA17 ZNF483 HEY2 DDHD2 PHGDH ODC1 TEX56P RAB2B GSX1 COQ5 GOLGA8B PPP1R27 ZDHHC14 ZNF441 LCMT2 ETV3 DHX40 CHDH ZNF84 SLC25A26
NR2F6 MET ASB5 UBE2G2 DMKN NPC2 TTC17 GPR37L1 ABL1 TMEM102 ACSL1 CHI3L1 ZNF574 SORCS2 IFT81 PIGF CHID1 HERC5 ANKRD10 CFAP210 SHOC2 FNDC8 CPA6 CLVS1 TLE1
HSD3B7 SLC11A2 ACTR8 SCAMP5 SH3YL1 ZFP36L2 UTP25 IFNB1 NEU1 BRINP1 IL17RC GDPGP1 ZNF154 TMEM140 H2AC4 REXO2 FAM229A ATRX GABRG3 SPMIP4 E4F1 PTPRG ANO7 ZNF439 ROR2
OR2AT4 BLOC1S6 TRIM41 TMEM116 GARIN4 SUPT7L RNF144B ZNF135 DNAJC28 PCDH17 S100A10 LAMA3 C22orf46P NR0B2 TRIM54 CHRNA5 PSMA6 TNFSF12 CDYL EFNA5 ZRSR2 NAPB SPON1 MACF1 LIG4
BLTP1 DOK2 FDX2 DCUN1D3 MAD1L1 MRPL27 THPO TCF25 PPP2R5A CSRNP2 C3orf86P SPAM1 ADRA2A ISOC1 DNAH5 TRAV9-2 MIIP SEMA4A CLSTN1 ASB3 NXT1 COL2A1 CHCHD2 GOLGB1 CFAP126
SORBS3 C17orf67 C2CD4B DLK1 POLDIP3 CDC20B ALS2CL VPS53 BHLHE23 ZNF423 MGAM TINAGL1 ASCC2 SULT1C2 CALCOCO1 MDM2 RBBP6 RTL5 GARIN5A SCGB1D1 TDRD12 GNAL DPPA4 MFAP1 DEFB121
SNX30 MRPL11 TTLL12 TRIM58 NPY1R MAPKBP1 GLRX HECTD3 PCNT CLTCL1 RPL5 KIAA0513 VAPA KAT2B SHOC1 UNC45B HS3ST1 FANCD2 ZNF141 CECR2 HABP2 AMMECR1L UBFD1 COXFA4L3 DUSP19
DSTN ARAF NCAPH KCNJ5-AS1 DDX39A IGFBP7 KRTAP4-6 ZNF276 ALG1L1P ZNF841 MAPRE1 IGHV7-81 SLC30A5 MX1 CORO1B C1QA CELF3 USP1 CTPS2 APEX1 UGT2B11 GC MTA3 ATP2C1 KPNA1
RRM2B SECTM1 WNT9B PCDHGA5 NCALD RAB17 GMDS SMARCC2 SLC27A6 UNC45A SUN2 GTF3C5 GATB HSD17B10 CCDC142 CHCHD3 TUBB8 CPEB3 ZNF329 TSLIG3B FOXF1 PPP2R3C PRKACA DZIP1 FRS2
SLC23A3 RHBDF1 RPS6KA3 CETN3 SHROOM1 MRPL54 TP53RK RNF39 ENDOG THAP2 MGARP SLC45A2 GOLT1B OGA EPM2AIP1 PSME3IP1 LDHAL6A SPEF2 SPSB3 TMEM275 CDK15 MMP7 CIMAP1D SETD3 PLEKHA6
DUSP10 NOP2 NPY5R ZNF41 KDELR2 TMPRSS6 C21orf91 XPO1 PHLDA3 CDC25B PTPN14 EIF4G1 ALDH16A1 IL1RAPL1 SCN9A BBS5 LAMA1 PGP PARN FGFRL1 CNTNAP3C LMTK2 XRCC2 NNMT SMG9
LGALSL CRACR2A ASRGL1 ZNF480 SAA1 BATF3 NAALADL1 CHMP2B DYNLT1 KCNT2 PMFBP1 CCDC92 CORO7-PAM16 CFAP95 DLGAP2 ZG16B ARSA UBQLN1 GART OLR1 RSBN1 PRKD3 DLG1 GPKOW GRHL3
CRTC3 NEK7 PPP1R15B UNG ZAR1 TEKTIP1 P2RX1 MRPL17 PCDHGB5 PXT1 SELENOW RPS6KA4 RYR2 RPL38 LAMA2 PTPRA TENT5B RUFY1 SDHA RNF170 PGS1 ZBTB7C NBPF3 RNF19A SLC12A7
OGDHL SH2D4B CIAPIN1 IVNS1ABP SLC35B1 FLCN CORO1C IFRD1 PRORP EDC4 BUB3 RSAD2 OSGEP FSTL1 DEDD HSF1 UBC TMEM222 PIGG ERC1 AGL HSPB8 TRIM67 MTHFD1L KCTD9
TRIM66 KRT71 RIC8A ICA1 MT-ATP8 GK2 CROT C1orf232 YWHAG SLC39A9 CYBB ALDOA SLC45A1 TMEM167B MYOC ERMAP CENPM DGKB PLPPR2 MUC1 HDHD3 MEGF10 PARP15 UMODL1 ZNF486
WIPF2 RGS2 YBX3 CLP1 SNTG2 PELP1 NKG7 GRIN1 DENND1B MACO1 NEXMIF PLOD3 ARF6 PDCD2 TMSB15A INPP5D NDUFS7 SYT2 PIP4P2 TRAJ23 RBMX RGL3 SPTBN2 FBRS PSMG4
PSMD2 PRKG1 MAP1S TNFRSF13C DAP3 ATG14 ANAPC5 GALNT8 SIX6 AAR2 CNPY1 MMP3 ZNF3 HNRNPH2 SBF2 RNF207 GTF2F1 PDE3B MNS1 MESP1 FAS PHC2 BORCS8 NDUFB10 NEDD8
CALB2 NPSR1 VPS37C MORC2 ARRB2 HIRIP3 LRRC59 OR2V1 ATG9A DNAJC27 OAZ1 EXOC8 PCYOX1 PPP6C WNK2 GNB5 PDE3A TBXT CCDC71 SLC9A8 UBXN1 RUMY4 STMN3 MAGEH1 RPL24
HOXD1 IGHV3-64 SLC3A2 LRRC8D DYDC2 ENO4 NCBP1 ZNF24 FAM20C CUZD1 MOXD1 MARCO UPB1 TUBB4A SYNRG FLT3LG ZNF429 GPR161 CCDC34 MTERF2 BRPF1 FAM91A1 PABPC4 TLL2 TMTC1
CSGALNACT2 VGLL3 EPOP C3orf18 PLAG1 ERRFI1 CMTR2 COQ10B CDKL3 SOS1 SLC25A13 FIS1 FCHO2 ZNF699 ITSN2 PCDHB3 RFK TMCO1 NTMT1 TMEM268 C18orf54 RLF KLF4 EOLA2 C5orf24
